# tert-Butyl methyl ether

Organism: Homo sapiens
Source: DSigDB
Evidence: PubChem bioassay activity

Targets (1):
- ALDH1A1 (aldehyde dehydrogenase 1 family member A1): Potency 17.7828 uM
